# KEGG_MEDICUS_REFERENCE_ADENINE_NUCLEOTIDE_CONVERSION

Organism: Homo sapiens
Source: MSigDB 2026.2.Hs, KEGG MEDICUS pathways

Pathway Definition from KEGG: ATP -- ENTPD1/3 -> ADP -- ENTPD1/2/3 -> AMP -- NT5E/C -> Adenosine. Adenine nucleotide conversion. Pathway ID: N01910. Pathway type: Reference. Pathway class: nt06544 Neuroactive ligand signaling.

Members (5):
- ENTPD1 (ectonucleoside triphosphate diphosphohydrolase 1)
- ENTPD3 (ectonucleoside triphosphate diphosphohydrolase 3)
- NT5E (5'-nucleotidase ecto)
- ENTPD2 (ectonucleoside triphosphate diphosphohydrolase 2)
- NT5C (5', 3'-nucleotidase, cytosolic)

Exact source: N01910
